Organism: Rattus norvegicus
Source: Gene Ontology annotations
Aspect: biological process
Evidence codes: IEP expression pattern; ISO sequence orthology

Genes annotated directly (8):
- Rplp1 (ribosomal protein lateral stalk subunit P1): involved in, IEP PMID:1850354
- LOC100360522 (ribosomal protein P1-like): involved in, IEP PMID:1850354
- Rplp2 (ribosomal protein lateral stalk subunit P2): involved in, IEP PMID:1850354
- Apex1 (apurinic/apyrimidinic endodeoxyribonuclease 1): involved in, IEP PMID:12173070
- Rplp1l1 (ribosomal protein lateral stalk subunit P1 like 1): involved in, IEP PMID:1850354
- Slc5a5 (solute carrier family 5 member 5): involved in, ISO
- Rplp0 (ribosomal protein lateral stalk subunit P0): involved in, IEP PMID:8093057
- Rpl7a (ribosomal protein L7A): involved in, IEP PMID:2303158

GO term: cellular response to Thyroid stimulating hormone
Any process that results in a change in state or activity of a cell (in terms of movement, secretion, enzyme production, gene expression, etc.) as a result of a Thyroid stimulating hormone stimulus.
Identifier: GO:1904401
Parent terms: is a response to Thyroid stimulating hormone; is a cellular response to glycoprotein
